Gene list: ammonium transmembrane transporter activity (GO:0008519)
Species: Caenorhabditis elegans
Database: WormEnrichr library GO Molecular Function 2018
Set type: genes annotated to a Gene Ontology molecular function

Genes (10):
- mod-5 (Transporter)
- amt-4 (Ammonium transporter)
- amt-3 (Putative ammonium transporter 3)
- cat-1 (Major facilitator superfamily (MFS) profile domain-containing protein)
- rhr-2 (Ammonium transporter AmtB-like domain-containing protein)
- amt-1 (Putative ammonium transporter 1)
- amt-2 (Putative ammonium transporter 2)
- cho-1 (High-affinity choline transporter 1)
- rhr-1 (Ammonium transporter AmtB-like domain-containing protein)
- dat-1 (Sodium-dependent dopamine transporter)
